Organism: Homo sapiens
Source: miEAA, miRWalk GO mature

microRNAs (45):
hsa-miR-19a-3p hsa-miR-22-3p hsa-miR-320c hsa-miR-1296-5p hsa-miR-124-3p hsa-miR-331-3p hsa-miR-484 hsa-miR-652-3p hsa-miR-375-3p hsa-miR-30c-5p hsa-miR-16-5p hsa-miR-138-5p hsa-miR-103a-3p hsa-miR-26a-5p hsa-miR-34a-5p hsa-miR-769-3p hsa-miR-126-3p hsa-miR-146a-5p hsa-miR-421 hsa-miR-9-5p hsa-miR-133a-3p hsa-miR-215-5p hsa-miR-192-5p hsa-miR-326 hsa-miR-142-3p
hsa-miR-197-3p hsa-miR-128-3p hsa-miR-21-5p hsa-miR-339-5p hsa-miR-324-3p hsa-miR-92a-3p hsa-miR-1-3p hsa-miR-125b-5p hsa-miR-335-5p hsa-miR-98-5p hsa-miR-1225-3p hsa-miR-615-3p hsa-miR-32-5p hsa-miR-193b-3p hsa-miR-320a-3p hsa-miR-877-3p hsa-miR-941 hsa-miR-361-5p hsa-miR-149-5p hsa-miR-26b-5p

microRNA set: GO0038032 termination of g protein coupled receptor signaling pathway
